Organism: Mus musculus
Source: Mouse Genome Informatics, Mammalian Phenotype annotations of single-gene genotypes
Further genes annotated only to more specific terms: 1520

Genes whose perturbation gives this phenotype (40):
- Ndufs4 (NADH:ubiquinone oxidoreductase core subunit S4): Ndufs4<tm1.1Rpa>/Ndufs4<tm1.1Rpa> PMID:20534480
- Gabbr1 (gamma-aminobutyric acid type B receptor subunit 1): Gabbr1<tm1Bet>/Gabbr1<+> PMID:15706241
- Abca2 (ATP-binding cassette, sub-family A member 2): Abca2<tm1Nina>/Abca2<tm1Nina> PMID:17488728
- Cacng8 (calcium channel, voltage-dependent, gamma subunit 8): Cacng8<tm1Ran>/Cacng8<tm1Ran> PMID:34099816; Cacng8<tm1Ran>/Cacng8<+> PMID:34099816
- Hcn2 (hyperpolarization-activated, cyclic nucleotide-gated K+ 2): Hcn2<ap>/Hcn2<ap> PMID:19150498
- Gena318: Gena318/Gena318<+>
- Il6 (interleukin 6): Il6<tm1Kopf>/Il6<tm1Kopf> PMID:19378383; Il6<tm1Kopf>/Il6<tm1Kopf> PMID:16843000
- Kcnj11 (potassium inwardly rectifying channel, subfamily J, member 11): Kcnj11<tm1Sse>/Kcnj11<tm1Sse> PMID:16530794
- Pdxp (pyridoxal (pyridoxine, vitamin B6) phosphatase): Pdxp<tm1.2Ango>/Pdxp<tm1.2Ango> PMID:30327125
- Tlr3 (toll-like receptor 3): Tlr3<tm1Flv>/Tlr3<tm1Flv> PMID:20713712
- Gria1 (glutamate receptor, ionotropic, AMPA1 (alpha 1)): Gria1<tm1Rsp>/Gria1<tm1Rsp> PMID:20699120
- Atp1a2 (ATPase, Na+/K+ transporting, alpha 2 polypeptide): Atp1a2<tm1.1Tmklh>/Atp1a2<+> PMID:26911348
- Chrna4 (cholinergic receptor, nicotinic, alpha polypeptide 4): Chrna4<tm1Dra>/Chrna4<tm1Dra> PMID:12623222
- Hnrnph2 (heterogeneous nuclear ribonucleoprotein H2): Hnrnph2<em2Jpat>/Y PMID:37463454
- Fosb (Fos B proto-oncogene, AP-1 transcription factor subunit): Fosb<tm2.1Yun>/Fosb<tm2.1Yun> PMID:21679928
- Pianp (PILR alpha associated neural protein): Pianp<tm1d(KOMP)Wtsi>/Pianp<tm1d(KOMP)Wtsi> PMID:31511635
- Celf6 (CUGBP, Elav-like family member 6): Celf6<tm1.2Jdd>/Celf6<tm1.2Jdd> PMID:23407934
- Cadps2 (Ca2+-dependent activator protein for secretion 2): Cadps2<tm1Tfr>/Cadps2<tm1Tfr> PMID:17380209
- Gena144: Gena144/Gena144<+>
- Slc6a2 (solute carrier family 6 (neurotransmitter transporter, noradrenalin), member 2): Slc6a2<tm1Mca>/Slc6a2<tm1Mca> PMID:10769386
- Rsph9 (radial spoke head 9 homolog (Chlamydomonas)): Rsph9<em1Jwji>/Rsph9<em1Jwji> PMID:32709945
- Adgrl3 (adhesion G protein-coupled receptor L3): Adgrl3<Gt(S17-5H1)Sor>/Adgrl3<Gt(S17-5H1)Sor> PMID:27247960
- Csmd1 (CUB and Sushi multiple domains 1): Csmd1<tm1Lex>/Csmd1<tm1Lex> PMID:24244513
- Syn1 (synapsin I): Syn1<tm1Pggd>/Syn1<tm1Pggd> PMID:23280234
- Frmd5 (FERM domain containing 5): Frmd5<em#Yuw>/Frmd5<em#Yuw> PMID:38228891
- Nlgn2 (neuroligin 2): Nlgn2<tm1.1Gchn>/Nlgn2<tm1.1Gchn> PMID:29859117
- S100a1 (S100 calcium binding protein A1): S100a1<Gt(OST28275)Lex>/S100a1<Gt(OST28275)Lex> PMID:17045663
- Hmga2 (high mobility group AT-hook 2): Hmga2<em1Sson>/Hmga2<em1Sson> PMID:34878116
- App (amyloid beta precursor protein): App<tm1Cwe>/App<tm1Cwe> PMID:17634375
- Lrrtm1 (leucine rich repeat transmembrane neuronal 1): Lrrtm1<tm1.1Jaru>/Lrrtm1<tm1.1Jaru> PMID:21818371
- Dlgap1 (DLG associated protein 1): Dlgap1<tm1Grnt>/Dlgap1<tm1Grnt> PMID:29396406
- Slc18a2 (solute carrier family 18 (vesicular monoamine), member 2): Slc18a2<tm2Kmo>/Slc18a2<tm2Kmo> PMID:19553450
- Wt (waltzer-type): Wt/Wt<+>
- Syn2 (synapsin II): Syn2<tm1Pggd>/Syn2<tm1Pggd> PMID:23280234
- Gabbr2 (gamma-aminobutyric acid type B receptor subunit 2): Gabbr2<tm1Bet>/Gabbr2<tm1Bet> PMID:15240800; Gabbr2<tm1Bet>/Gabbr2<+> PMID:15706241
- Ube3a (ubiquitin protein ligase E3A): Ube3a<tm1Alb>/Ube3a<+> PMID:24385930; Ube3a<tm1Yelg>/Ube3a<+> PMID:25866966
- Cyp19a1 (cytochrome P450, family 19, subfamily a, polypeptide 1): Cyp19a1<tm1Esi>/Cyp19a1<tm1Esi> PMID:16566897
- Tph2 (tryptophan hydroxylase 2): Tph2<tm1Lex>/Tph2<tm1Lex> PMID:18923670
- Ucn (urocortin): Ucn<tm1Abas>/Ucn<tm1Abas> PMID:17456638
- Gria2 (glutamate receptor, ionotropic, AMPA2 (alpha 2)): Gria2<tm1Rsp>/Gria2<+> PMID:7502080

Phenotype: abnormal emotion/affect behavior
altered response in tests for emotional related behaviors
Identifier: MP:0002572
Synonyms: abnormal emotion/affect behaviour; neurological/behavioral: emotion/affect abnormalities; neurological/behavioural: emotion/affect abnormalities
Parent terms: is a abnormal behavior
Child terms with annotated genes: abnormal aggression-related behavior (133); abnormal fear/anxiety-related behavior (922); abnormal response to novelty (766); abnormal depression-related behavior (160); abnormal response to stress-induced hyperthermia (12); abnormal innate avoidance response (1)
